GO term: neutrophil mediated immunity
Species: Danio rerio
Database: Gene Ontology annotations
Description: Any process involved in the carrying out of an immune response by a neutrophil.
Identifier: GO:0002446
Parent terms: is a myeloid leukocyte mediated immunity
Child terms with annotated genes: neutrophil mediated cytotoxicity (1)
Aspect: biological process
Evidence codes: IMP mutant phenotype; ISS sequence or structural similarity

Genes annotated directly (3):
- jagn1a (jagunal vesicle mediated transporter 1a): involved in, ISS
- jagn1b (jagunal vesicle mediated transporter 1b): involved in, ISS
- ntrk1 (neurotrophic tyrosine kinase, receptor, type 1): acts upstream of or within, IMP PMID:25359976

Further genes annotated to more specific terms (1):
- gbp4 (guanylate binding protein 4)
